congenital disorder of glycosylation type IIf
Caenorhabditis elegans, Alliance of Genome Resources disease annotations

A congenital disorder of glycosylation type II that has material basis in an autosomal recessive mutation of the SLC35A1 gene on chromosome 6q15.

Identifier: DOID:0070258
Synonyms: carbohydrate deficient glycoprotein syndrome type IIf; CDG2F; CDG IIF; CDGIIF; CMP-sialic acid transporter deficiency; congenital disorder of glycosylation type 2F
Parent terms: is a congenital disorder of glycosylation type II; is a autosomal recessive disease
Evidence codes: IEA electronic annotation

Associated genes (1):
- ugtp-1 (UDP-galactose translocator 1): implicated via orthology, IEA based on SLC35A1 (Hsa)
